# 16520944-Table1

Organism: Homo sapiens
Source: Harmonizome dataset GeneSigDB Published Gene Signatures
Set type: PubMedID
Association: gene-PubMedID associations by PubMedID of publication reporting gene signature
Measurement: association by data aggregation

Genes (13):
- PGD (phosphogluconate dehydrogenase)
- LCN2 (lipocalin 2)
- A2M (alpha-2-macroglobulin)
- MMP12 (matrix metallopeptidase 12)
- RXRB (retinoid X receptor beta)
- CSF1 (colony stimulating factor 1)
- CD36 (CD36 molecule (CD36 blood group))
- LAMA2 (laminin subunit alpha 2)
- MSR1 (macrophage scavenger receptor 1)
- CCL2 (C-C motif chemokine ligand 2)
- HSPA2 (heat shock protein family A (Hsp70) member 2)
- GSR (glutathione-disulfide reductase)
- G6PD (glucose-6-phosphate dehydrogenase)

Study: PMID:16520944
Link: http://genesigdb.org/genesigdb/signaturedetail.jsp?signatureId=16520944-Table1
